# Pseudoxanthoma elasticum

Organism: Homo sapiens
Source: Enrichr library Rare Diseases AutoRIF ARCHS4 Predictions
Set type: genes associated with a disease
Resource: https://amp.pharm.mssm.edu/geneshot/

Genes (200):
A2M, ABCD1, ACADVL, ACIN1, ACTN1, ACTN4, AKT1, AKT1S1, ALB, ALDH4A1, AMBP, ANAPC2, ANKRD52, ANO6, ANXA11, APH1A, APOC4-APOC2, APOH, ARAP1, ARFGAP1, ARHGEF10L, ARHGEF11, ASGR2, ATRN, BAG6,
BLTP2, BOK, C1R, C1RL, C1S, C2, C3, C4A, C4B, C5, CAPNS1, CD151, CDC42BPB, CDC42EP1, CERS2, CFB, CHMP4B, CHPF, CHPF2, CLCN7, CLPTM1, CLUH, CNOT12, COL18A1, CPB2,
CTDSP1, CTSA, CYB5R3, DLST, DNM2, EHBP1L1, EPAS1, EPHX1, ERF, ERGIC1, F2, FAM120A, FGL1, FLII, FURIN, GAA, GAK, GANAB, GNS, GRINA, GRN, H6PD, HDLBP, IGF2R, IL13RA1,
INF2, INPPL1, INTS1, ISY1-RAB43, ITGB5, ITIH2, ITIH3, KHNYN, KIF1C, LAMB2, LAMP1, LASP1, LMNA, LRP1, LRP10, LRP5, MAFK, MAN1B1, MAPKAPK2, MAT1A, MGAT1, MGAT4B, MINK1, MMP14, MOGS,
MST1, MYH9, MYO1C, MYO9B, NAGLU, NCOR2, NDST1, NFE2L1, NIBAN2, NID1, NOMO1, NOMO2, NOP9, NPLOC4, NUCB1, OAF, OGFR, ORMDL3, P4HB, PACSIN2, PAH, PC, PCYT2, PHRF1, PICALM,
PIEZO1, PLEKHM2, PLOD1, PLXNB2, PLXND1, PNPLA6, POR, PPP1R12C, PPP6R2, PRKACA, PROC, PXDC1, RAB5C, RP11-958N24.1, RRAS, RRBP1, RUSF1, RXRA, SBNO2, SCAF1, SDF4, SEC16A, SEC16B, SEC61A1, SEPTIN9,
SERPINA1, SERPIND1, SERPINF1, SERPINF2, SH3PXD2A, SLC12A4, SLC16A3, SLC26A1, SLC38A10, SLC39A14, SLC39A7, SLC4A2, SMG5, SNTB1, SNX33, SORBS3, SPSB1, SQSTM1, STEAP3, SUPT6H, SURF4, SZRD1, TAOK2, TBC1D2B, TBC1D9B,
TF, TFE3, TGFBR2, TGOLN2, TIMP2, TLN1, TM9SF4, TMBIM1, TMEM127, TMEM214, TMEM259, TMEM63B, TNFRSF1A, TNS2, TNS3, TPCN1, TRIM25, TSPAN4, UPF1, WDR1, WDR81, ZC3H7B, ZDHHC5, ZNF865, ZSWIM8
